Gene list: NB1
Species: Homo sapiens
Database: Harmonizome dataset DepMap CRISPR Gene Dependency
Link: https://depmap.org/portal/cell_line/ACH-000804
Set type: cell line
Association: gene-cell line associations by sensitivity of cell line to gene knockdown
Measurement: relative cell proliferation

Genes (1447):
IFT172, FNDC4, LBH, MAB21L1, LCLAT1, ZNF512, TLX2, TBX22, CCNJL, PNPLA2, RBKS, ALK, IRX5, LHX6, TFPI2, FGF10, CASQ2, HSPB3, CHKB, GPR137B, CDK19, SUV39H2, CD83, TRIM58, TPMT,
APOBEC1, SULT1C2, BAX, ARRDC1, EFNA1, NME3, SATB1, CCDC121, GREM1, RUSC1, SNX12, RAB8B, ITPKC, CDX4, DNAJC1, SLC7A11, HAND2, LBHD1, GALK2, GNG10, NLGN4X, INSYN2A, AFF4, SLC36A1, SLC7A7,
PRDX5, RASGRP1, MTURN, ZNF292, NLRP1, RAP2A, CEP78, GPR15, ZBTB18, MYEF2, DLX5, TRMU, APH1B, NT5DC3, C10orf53, CRISPLD2, PACSIN1, LUM, PLEKHG6, CIMAP1D, MYNN, SLC35G1, STX6, GDF11, MAP3K21,
DNAAF4, ARV1, PEX11G, CMKLR1, ZNF22, APC2, MTSS2, TGOLN2, ASCL1, WFIKKN1, GPRC6A, NKG7, HAVCR2, FYTTD1, NFIB, EDEM2, UNC5B, CYBRD1, CEP72, HOXD8, SHISAL1, OPTC, CERK, CTHRC1, EEIG2,
DKK1, HOXA11, RNF208, B3GAT2, WASHC2A, EPHA5, METTL26, ACTBL2, PTPRT, ATP6V0E2, SSC5D, ZNF557, ZFP90, PHOX2A, ADORA2B, ZNF132, CYGB, GPX1, SNX18, MTARC1, GOLM2, HS1BP3, ARSB, COL13A1, GUF1,
CLK1, REM2, DHRS4, C3orf22, ANO4, PRDX6, MAP3K20, COL5A2, ALKBH7, TIGD6, DMPK, LMOD3, TMEM80, PRMT6, HESX1, TRMT61B, DPH7, DUSP12, XPA, NTMT2, ZFPM1, TPM1, NMRK2, CPNE9, ZDHHC22,
RALGAPA2, GPT, ATXN7L1, TSACC, LYPD6B, ZMYND19, CLEC4D, GON7, ZNF580, PRSS48, DLX6, SLC17A1, PARPBP, NDUFAF2, CDC20B, NTNG1, ATN1, ABCA7, CNP, PYDC1, ECE1, USP22, TUSC3, ZBTB45, EIF5A2,
FST, VAPB, BAMBI, C11orf91, NIPSNAP3B, MBD3, RDH5, FOXK2, PHKG2, FUT3, DGAT2, AQP3, EMSY, TTLL11, PCTP, PTPRM, KCNH3, TERT, ZSCAN22, KLHDC9, BTBD17, OR2G3, CCDC62, P4HTM, USH2A,
NAT9, SLC22A2, OVCA2, PIGN, MCCC2, SPMIP5, SPMIP3, LGALS2, DGKE, THRSP, KCNIP1, RPS6KA6, NPL, GCNT2, ZNF324, DAPK3, IER5, SLC12A2, MPZL1, TCERG1L, MAP6, BCKDHB, ABCF3, ADO, FILIP1,
APOBEC3B, IRX3, SLC8B1, RGCC, STOML2, WDR54, COPS9, SCRT2, FRG1, MYCN, TENT5A, TRIM36, SLC4A1AP, ERICH3, ANP32B, PNKD, ADGRL2, SOS2, CDC14B, CYP46A1, SALL1, CT47B1, DSCAM, SLC38A7, CRYGN,
RTP1, PWWP3A, COX16, PAX6, COL18A1, STX10, RUFY1, ENGASE, PLA2G2D, STT3B, ANGPT2, NUDT22, FZD8, ARPC5, CATSPERE, PYGO2, ARHGEF15, CCDC34, PLA2G4D, PRDX4, SERINC2, C6, TPBGL, KCTD11, ZNF536,
RNF149, NKD1, MADCAM1, ENTREP2, VWA1, PRRG4, DIP2C, THUMPD2, DEFB114, YPEL4, GARIN1A, OLFM3, PGBD4, GBA1, SLC16A3, TOGARAM1, RSPO4, SETD9, LUZP2, NGF, ALX4, CD320, KNG1, DUSP28, OSBPL1A,
CARD6, DBT, DRC11, ATXN2, EEF1AKMT2, CIB2, PUS1, PHYHIPL, FOXO4, CMTM4, THEM6, TBC1D23, OPHN1, ARSK, RBM34, SRMS, MN1, KHDRBS1, SIRT7, NIPAL2, RASL11A, TSC22D1, SLC25A22, WFIKKN2, ANKRD16,
GCFC2, RBP5, PAIP1, CLCN2, VMO1, WSB1, LRP8, ZMYM2, CCR5, GTF2A1L, RTL10, GSTM4, RAP1GAP, SLC13A5, CCNL2, DLG4, FLT3LG, TRIB2, SUPT7L, SERINC1, P4HB, CYP2U1, TMEM205, CASZ1, SCNN1A,
CSKMT, ABHD13, GATA3, OPN1LW, HDIP1, VCF1, RNF128, GNB5, IMPG2, RAB11FIP2, PDZRN3, STK32A, PRR15, MPP7, DEDD, GIMAP2, RASD2, CPT1B, PCGF6, CTBS, TAGLN, CST11, UHMK1, SPR, IL1B,
XKR7, ANKRD33B, NCOA1, FBXW9, RPL22L1, RYR3, PPARA, TOMM20L, ADAMTS16, PIERCE1, KLLN, UBE2QL1, KPNA7, IGFBP3, ZNF692, TTC13, LRFN4, PPL, ZNF174, DRD4, TKFC, KLK1, UBE2R2, ERLIN2, ZNF276,
SHFL, BET1L, STARD9, ALOX12B, OR6Y1, SDHAF3, OXR1, STXBP5, CCDC117, FBXO45, PHKA2, POLL, DUSP6, MINDY1, GAS1, CRY2, RFPL1, MAT1A, SALL4, RIPPLY2, SOX2, HSD17B1, CYB561D1, PDIA6, CUBN,
IFT43, C6orf52, DUSP22, ZBTB47, HNRNPAB, SELENOO, KISS1R, COA1, KLHDC10, CHPF, TCTN2, NDP, SLC27A5, ELMO1, ZNF106, TRIM65, PPP4R3A, USP15, DTHD1, AP4S1, C16orf86, SDR9C7, CALR3, MEF2D, PPP1R3G,
URGCP, H2BC18, TGM2, CRYGC, CYP26B1, CRYGB, GRM7, OR2T6, LPAR6, POU6F2, DSEL, KCNG3, PROCR, CST8, CHMP4C, JMJD8, STUM, FBXL14, B4GALT6, PCGF1, ADAMTS6, CAVIN1, RPUSD2, DIPK1B, DUOX1,
GABRB2, EVI5L, ARRDC5, NHLRC1, SHISAL2B, TBC1D4, SEMA4F, RPRD1A, MSH3, KDM3A, SLC32A1, ZNF33B, MFSD11, MIDN, ZNF93, ADAMTS1, METTL23, ZNF785, TCF7L1, USP21, IL18, LYRM2, REX1BD, BBOX1, EGR4,
MTO1, DAOA, PPP1R3E, ANP32E, SPATA7, EPM2AIP1, PLLP, YBEY, IL12RB1, GPAM, FGD4, EDAR, KRTAP12-1, GAD1, CFAP300, CFAP96, LGALSL, SLC16A4, SDR39U1, ZNF770, ADAM10, TPH2, UACA, CFAP58, PROC,
IZUMO4, BTNL8, IL15RA, BORCS8, SOCS7, PIMREG, FGF22, GALNT2, PLPPR5, XPC, IL11, TRIM46, ULK1, LHFPL1, ARAP1, LRRC61, PIWIL2, CORO1B, MED13L, GALNT4, CARMIL1, DLX2, C2orf68, METTL2B, ACKR1,
AP3S2, SRD5A3, SEMA3E, REPIN1, KCNK12, A2M, NR0B2, DRD5, HBZ, HRAS, DRGX, CCDC178, KIF16B, ZNF101, TFF2, MDH2, ETHE1, DIAPH2, CLDN11, ZNF513, TSPYL1, LRRC10B, PTPN21, MGAT5, S100A2,
UPK3A, PRKCE, RRAGB, HSD11B2, LGALS14, RNF32, UTS2R, CCDC71L, CCDC183, FOXC1, NACC2, TTC38, IGFLR1, LETMD1, WNT7A, DKK2, SNX22, SCOC, UGT1A4, RMDN1, IQSEC1, GZMA, MFSD8, METTL6, RTL4,
ZIC5, GNPDA2, ZNF281, NBPF3, MYO1E, APOBEC3C, CPT1C, TMEM143, ACP6, NAPRT, DNAJC12, HOXC10, HEXB, RHBDL1, CD58, STAC, ANKRD55, HPX, WDR41, TNRC6A, ARSA, HOXC5, RSRC1, KIAA0586, ACADL,
H2AC21, ECI1, RDH13, HYLS1, TMEM179, FGFRL1, CD1C, ZNF653, ZDHHC7, HSPA6, DNAJB2, LRRC73, MRS2, SYDE2, ADM2, PFKFB4, KDM5A, TNK1, CHST4, TANK, PADI2, APBB1, ZNF708, SLC30A10, FGA,
TMPRSS2, SERPINA1, RNF169, CIMIP2A, TLX3, EPHX4, CAMK2D, GALE, KDR, LCA5L, GNAT1, INKA1, SNAP91, CDK5, ADGRF5, DAND5, VPS37B, FBN3, OR2T35, PLEKHF1, GAS6, FRMD3, FBXL17, KAT2B, SLC7A8,
MKS1, LOXL3, ARPP19, SAMD3, VXN, GATAD1, BTBD9, PRXL2C, STK35, EPHA3, PKP3, C1orf56, ACTRT3, MAZ, GRIN2A, PTGFRN, RTL9, PLK3, PAOX, PAGR1, ITGA9, MIER3, CEMIP, BRI3BP, ZDHHC15,
INPP5E, HES7, PCBP4, NSMF, SLC16A11, NEK4, MAP3K11, PLCXD2, NOTO, ZBTB39, COMMD6, EMB, TDP2, LRRC4, HPS6, SLC66A3, SIGMAR1, HOXD11, SLC25A18, HOXA13, REXO2, CENPX, TNS2, LHX8, TP53AIP1,
SCO1, E2F5, RAB15, DTNBP1, PIM3, FAM8A1, PPP4R3B, SECISBP2L, NAA11, NLRP11, ELF4, B4GALT5, CPS1, PYCR1, SP140, MZT2B, ACD, VANGL2, HBM, ACADVL, PLP2, CD7, SHCBP1L, MICOS13, SNAP25,
NEDD4, DIRAS3, ELOA, TM6SF1, ZNF727, CGRRF1, DFFB, FGF17, CABLES2, RPUSD3, ESRRG, OGFOD3, APOBEC2, CIBAR1, OR5M9, EIF1B, LRMDA, CAMK2N1, JAK1, TOMM40L, CLEC14A, BHLHE41, INSM1, GMCL1, C19orf33,
UBE2O, MAGEH1, TDP1, TMEM81, RNF181, KAZALD1, LIFR, SLC27A2, PSPC1, KCTD12, KHDC4, DBP, TCF7L2, IBTK, NUDT2, LUC7L, NTRK2, HNRNPDL, BTBD10, FGF12, SH3BP5, ENKD1, GGACT, ABHD18, FBXL19,
GID4, C1orf52, UQCC4, RHOBTB2, MAMDC2, PXMP2, SCLY, CTNNBIP1, CYP27B1, KLF7, RHOF, THAP8, SDC2, P2RX2, PCDHAC2, PROSER2, LIME1, MAP1LC3A, KCNQ4, MX1, NT5C, PPM1G, NT5E, ZNF777, ZNF227,
TMEM240, SH3GL3, MAST4, EML6, SKI, ZNF415, GYPC, GNG11, VSIG10, USP17L13, MIB1, PSMC3IP, TNN, SLC30A9, GPR15LG, HDAC8, CPB2, B4GALNT4, PRX, GDF7, SPACA9, COLGALT1, SOWAHB, NUAK1, SHPK,
RAB23, ISYNA1, HERPUD2, IFT57, TTLL12, CD302, PTGES2, MKRN1, RORA, RTKN, STUB1, SPATA20, H1-4, ZNF425, H3C6, VKORC1, PIAS4, GPR63, SESN3, COL9A3, LRWD1, RAB4A, NIT2, PPM1L, CCKBR,
CTXN1, MTERF2, CA10, TAS2R43, EFNA3, USP6, NIT1, RTL5, NOVA2, NPPC, ZNF469, FAM181A, FBP1, RASGRF1, TRIM9, RBM20, PTGFR, WDR35, CFAP36, TCEANC, NPC1L1, ZNF829, TPCN1, NAA30, RHEX,
GNPTG, FTL, SNX3, FAM181B, ITGA4, APOL5, CFAP184, C16orf89, USP51, FGF8, TNNC2, DYNLT2B, HMX1, AKAP8L, LYG2, SH3YL1, DIRAS2, PREP, TMIGD2, DESI1, LDLRAD3, ZNF326, OPN3, KIAA0825, PPM1N,
KAT2A, SELENOH, GLI4, TNFRSF1B, HOXD9, LIAT1, AADACL3, FAM89B, AUH, TTC9C, TASP1, PGRMC1, TM6SF2, BCDIN3D, FTCD, DCBLD2, RNF17, EEF1AKMT4, LAMC2, ELOVL4, DDX50, NCAM2, FAIM, SSNA1, WASHC5,
RANGRF, DCAF6, TMEM216, SLC36A2, EFNB3, BTBD1, TIMMDC1, RFX1, ACKR5, UBE2Q1, TUSC2, PET117, LRRC42, MTHFS, GGA1, SWI5, GDPD5, USP50, NARF, PRF1, PGAP6, CDC42EP1, SDHAF1, DRC9, ZNF687,
FAM47C, HNRNPA0, IER5L, TEX14, SYT16, GABRA6, OSGEPL1, GSTP1, GDAP2, GLT8D1, TMA7, PTGIS, GATC, APOM, ABCA13, TESK1, NDUFA12, TFR2, GNG2, CHD3, LCN6, MED15, PGPEP1, TMED5, TRIP12,
RMND5A, NDUFS3, CITED2, RNF224, SLC38A10, POLE4, PTPRZ1, PSMD5, OR5M10, ACER2, PROS1, ZAR1L, NFKBIA, IGDCC4, SERINC4, NOCT, PRRT2, RDM1, TIMM21, COL14A1, PYGM, PPID, CD163, ISL2, PPM1J,
LYSMD2, CLDN19, WDR72, IER3IP1, CPNE3, TOM1L1, CCDC167, ATP13A5, MBOAT1, TATDN3, RFXANK, SPATA25, PPM1D, SMAD4, SPAG8, RHBDF1, OR10A7, ARL6, GTPBP3, KBTBD12, MTNR1A, BPNT1, IFRD2, RGS7, MID2,
PRELID3A, METTL25B, COMMD7, TES, TMEM51, ARHGAP8, GARIN5A, MKRN3, TPM4, STK17A, BLOC1S6, SLC7A2, CCL1, ANO5, POGLUT3, C8orf33, DIP2B, SLC17A6, POLD4, MT1X, CLRN2, FBXW10B, SMCO2, CCSAP, NRGN,
FDX1, TMEM52B, SHISA4, ENOX1, BCL11A, DNAH2, PCDHA4, DOLPP1, HOXC13, MPG, FAM169A, TRIM45, MPP4, OR2C3, WDR88, C1QTNF8, ME2, FUS, ANKZF1, TRIQK, CTNNA2, PPY, NOTUM, LRRK2, ZNF69,
HOMER3, JADE3, PCED1A, CXCL3, CAMKMT, RTL3, ZNF324B, UQCC3, HAP1, ASIC2, CAMTA1, LDB1, CBY1, DLG2, ADAM15, LIN7B, DMD, SELENOS, CATSPER3, CELF2, RABEP2, CC2D2A, SPHK1, ERMN, DNAJC5B,
NFIL3, IGFN1, XIAP, KCTD2, ISOC1, DEFB136, SERPINB1, MRFAP1L1, NOA1, BCKDK, ELL3, EFCAB12, PTPRA, ARL5B, TOPAZ1, ANKRD10, RSAD1, IGFBP1, SYNGR1, COL12A1, SERPINA4, CHKA, STK3, CRADD, EPB41L5,
CPT2, TMIGD1, PRAM1, LIPM, CKS2, DUSP3, UNC45A, DUSP9, CNFN, AXIN1, MAP3K19, RAB26, FRMPD2, ZBED11, IRS2, MRI1, PYM1, TMEM176B, KRT222, SNAI2, KCNT1, ZSCAN5A, ZBTB12, NUDCD2, TADA1,
SH3GLB2, JAK3, CNIH2, NRN1L, HTR1A, MSMB, PCDH18, PANX2, ALDH5A1, POLG2, YTHDC2, IQCN, HNRNPA2B1, USP44, GLRX3, MRPL1, VGLL4, OR2L5, H3C1, SLC25A10, AEBP2, AMPH, SLC25A29, MASP1, CAPN15,
AMACR, FKBP1A, THBD, GRM1, PNLIPRP3, MTFP1, CHTF18, SDC4, UBR3, PANX1, CNTNAP3B, COL21A1, RDH10, HLA-DOB, GPR62, C8orf76, SCTR, DPP7, KIF13A, VEZF1, GTF2IRD1, FAT2, FBXO3, ZNF497, DBI,
TAFA5, DDN, KLHL15, MTX1, SFXN5, PIAS2, MTUS1, MIPOL1, SHF, NACC1, PITHD1, RRAD, TEX11, USP33, GLYATL3, MAGEB6, SLC25A38, KRABD1, HCFC1R1, TMCO5A, LEPROT, LCMT2, KLHL20, MAF, PAPPA,
BARX1, DEPP1, TGFB2, GLUD1, MAPK12, PCMTD2, FMO4, MEX3A, SP9, CDIN1, DDX53, KCTD16, FSCN3, ARMC10, TADA2B, MSRB2, SLC17A2, EED, MLLT10, NRIP2, CA7, PRKAG3, DGKA, YY1AP1, AMFR,
CHCHD10, ANKRD39, CASP3, SYCE3, LTB4R, TMEM225, SLC43A3, RBM24, POLM, PACS1, SFXN4, BORCS5, FGF14, TRIM32, HRK, SLC9A6, BCL7A, FBXL8, TNP1, PGLS, TAGLN3, ATP9A, PBRM1, BZW2, RAC3,
IGFALS, RAB8A, DNAJB7, B4GALNT1, HACD1, ACSS3, TMEM223, FBXO46, XCR1, ST18, SMIM13, GIPR, PDE3A, TP53INP2, RASSF6, TEP1, FBXL5, GLS, MARCHF9, KLHL28, GRIN3B, NDUFA1, ZC3H14, ZNF32, TEDC2,
GSTA2, GUCA1C, SLC75A1, H1-2, QKI, VASP, MB21D2, FARP2, OR52K1, SMG8, GABRA5, NUDT16L1, NOG, TMEM187, KLHDC8B, AP1AR, FBXW5, STAG2, NIPBL, SLC13A1, PATE4, NBEA, SLC6A5, CCNF, CHM,
ELAPOR1, SULT2B1, GRPEL2, RALBP1, CCT6B, FAM13C, GRSF1, HSF4, NTSR2, CCR4, ZEB1, ZNF467, PDE12, ZC3H12C, BCLAF3, COL6A1, MMP23B, ETFRF1, SLC25A51, TLCD1, TRIM49B, ATP23, IL31, PNPLA5, SLAIN2,
GALR2, AVIL, VLDLR, OR6C76, FEM1B, SLC39A5, MYG1, DDX19B, MAFK, NRM, AIF1L, KCNA10, BST1, CSH2, KLHDC8A, GSC, C1D, MBTD1, KXD1, TK1, ZNF488, C9orf50, DTX2, ZNF470, CLDND1,
ALKBH4, PCDH10, COX18, PCYT1B, NUDT19, TDRD5, TGFB1, CNPY1, AUNIP, TFAP4, LILRB3, INPP5A, EPN3, OR52M1, CHST15, MPHOSPH6, ZBTB37, PHF6, ENC1, MAGEE2, VPS35L, TMEM167B, HSD17B11, USP53, SLC33A2,
MED13, DPYD, RND3, RWDD3, OR4K1, BAD, TMEM38B, UAP1L1, GLRB, NBEAL2, PHTF2, WRNIP1, NT5DC2, CPNE5, RAB5B, SLC9D1, MYO9B, HADH, TSPYL4, TRDMT1, CCDC30, IGF2BP2
